Gene set: hsa-miR-2909
Species: Homo sapiens
Database: Harmonizome dataset TargetScan Predicted Conserved microRNA Targets
Link: http://www.targetscan.org/cgi-bin/targetscan/vert_70/targetscan.cgi?mirg=hsa-miR-2909
Set type: microRNA
Association: target gene-microRNA associations predicted using conserved miRNA seed sequences
Measurement: association by computational motif search

Genes (96):
SOCS4, SCCPDH, MAPRE1, CELF4, LCLAT1, CHD6, DSTN, CD3G, RASSF8, TLL2, MCCD1, ZBTB8A, TJP1, FOXP2, RARRES1, CHRDL1, EGLN1, TMEM169, COG6, TOX3, TRIP12, COPS2, ALG9, ENOX2, NRAS,
ATL2, HECTD4, MAP3K2, MBNL1, NKAIN2, NDUFB9, SERTM1, NIPSNAP3A, FNDC3B, SNX27, FRMPD4, KCMF1, WASHC4, UBE2Z, DNAJC14, SPPL2B, OSBPL9, SSR1, CUX1, CTXN2, GPR85, PIP4K2A, TNFRSF25, LIFR, RUNX1T1,
CAMKV, RHOG, EPDR1, NHLRC2, CADM1, RASSF3, ENY2, PBRM1, SEMA4F, MTPN, APPBP2, PAK6-AS1, SLC41A1, NUCKS1, FBXL16, VPS37C, PRKCA, VPS4A, GLI3, NUDT21, MARCHF6, TRAF6, TOMM70, DPF2, AKAP19,
ITGB8, CASK, L2HGDH, PALM2AKAP2, MMGT1, CELF3, LCOR, SOBP, TRAF3, ZKSCAN1, SPTLC2, ATF7, SPRY3, PAPPA, KCNK3, TSHZ2, GPC6, PHIP, NAA50, GALNT10, PDP2
